microRNA set: Cnr2
Species: Mus musculus
Database: miEAA, miRTarBase mature

microRNAs (3):
- mmu-miR-1927
- mmu-miR-1933-3p
- mmu-miR-3473c
